Organism: Danio rerio
Source: Gene Ontology annotations
Aspect: molecular function
Evidence codes: IBA biological aspect of ancestor; IDA direct assay; IEA electronic annotation; IMP mutant phenotype

Genes annotated directly (2):
- cemip2 (cell migration inducing hyaluronidase 2): enables, IDA PMID:28118600; IMP (part of regulation of Wnt signaling pathway) PMID:31444829; IEA
- hyal4 (hyaluronidase 4): enables, IEA; IBA

Genes annotated directly: enables, IEA (6):
spam1, hyal3, si:dkey-72l14.3, hyal2b, cemip, hyal2a

GO term: hyalurononglucosaminidase activity
Catalysis of the random hydrolysis of (1->4) linkages between N-acetyl-beta-D-glucosamine and D-glucuronate residues in hyaluronate.
Identifier: GO:0004415
Synonyms: hyaluronoglucosaminidase activity
Parent terms: is a hexosaminidase activity
